GO term: N-acetyltaurine hydrolase activity
Species: Sus scrofa
Database: Gene Ontology annotations
Description: Catalysis of the reaction: N-acetyltaurine + H2O = acetate + taurine.
Identifier: GO:0141215
Parent terms: is a hydrolase activity, acting on ester bonds
Aspect: molecular function
Evidence codes: IEA electronic annotation

Genes annotated directly (1):
- PTER (phosphotriesterase related): enables, IEA
